Disease: glycogen storage disease II
Species: Caenorhabditis elegans
Database: Alliance of Genome Resources disease annotations
Description: A glycogen storage disease characterized by cardiomyopathy and muscular hypotonia are the cardinal features.
Identifier: DOID:2752
Synonyms: acid alpha-glucosidase deficiency; acid maltase deficiencies; acid maltase deficiency; acid maltase deficiency disease; Adult Glycogen Storage Disease Type II; alpha-1,4-glucosidase deficiencies
Parent terms: is a autosomal recessive disease; is a glycogen storage disease; is a Lysosomal Storage Diseases, Nervous System
Evidence codes: IEA electronic annotation

Associated genes (2):
- aagr-1 (P-type domain-containing protein): implicated via orthology, IEA based on Gaa (Mmu)
- aagr-2 (P-type domain-containing protein): implicated via orthology, IEA based on GAA (Hsa), Gaa (Mmu), gaa (Dre)
